# POU6F2 (POU class 6 homeobox 2)

Organism: Homo sapiens
Source: ChEA3, Enrichr query co-occurrence library
Content: the 300 genes that most often appear with the factor in gene lists submitted for enrichment analysis

Co-occurring genes (299):
CACNA1A, CNTNAP2, RBFOX1, SYT1, NRXN1, LRP1B, NRXN3, PTPRD, CNTN5, CADPS2, CHD6, MPP2, CSMD1, CUX2, TENM2, DLEC1, ESRRG, LHFPL3, SOX5, PLCB1, ADGRL3, FGF12, SDK1, MEF2C, KCNMA1,
PTPRN2, DLGAP1, LGALS12, DLGAP2, PXDN, RORA, ROBO2, EFNA5, PTP4A3, NELL1, SPOCK1, PDE4D, CACNA2D3, NTRK2, ERC2, PTPRT, NAV2, ANKS1B, CADPS, CTNNA2, CNTN4, PCDH15, ROBO1, ATRNL1, DPP6,
ZFHX3, GRIK5, NAV3, AFF3, FAT3, DPP10, NPAS3, FOXP2, LPAR1, KCNH1, TRPM2, ADGRV1, MECOM, CLSTN2, CDH19, CDH8, PCDH9, BCL11A, OPCML, PBX1, PRDM16, SYNE1, KIF26B, THSD7A, TOX,
CDH18, THRB, TRPM3, CSMD3, MYT1L, NRCAM, TENM4, GRM8, EPHB1, HECW1, RUNX1, DCC, CHRM3, CDH13, RARB, TENM1, EBF1, PROX1, CPAMD8, SORBS2, ERBB4, PCLO, PDZRN3, NRG1, FSTL4,
EGR1, RYR2, DSCAM, DAB1, ADCY1, GRIN2A, SLIT2, CADM2, SULF1, SERPINB8, GRID2, CDH12, RALYL, SEMA3A, KCNMB3, CACNA1C, NTM, MGAT4C, HHAT, MAGI2, PHACTR1, CTNND2, GLIS3, DPYSL2, TRHDE,
HDAC9, RORB, KCNIP4, EYA1, EPHA7, ELMO1, SORCS3, NCKAP5, DACH1, KCNQ5, ZFHX4, ELAVL2, RIMS1, PCDH7, CDH4, SORCS1, PRKG1, PLXNA4, LSAMP, NLGN1, DCLK1, NFIA, SLIT1, CACNA2D1, SV2B,
ZBTB16, ADARB2, ATP8A2, PPP2R2B, CDK14, SEMA6D, RUNX1T1, COBL, NCALD, ATP2B4, ADGRB3, PRDM1, DGKB, NRG3, FGF14, SH3GL2, ANO3, CNTN1, CELF4, RGS6, NOL4, KCNB2, CTNNA3, SLC8A1, KALRN,
NEGR1, SORCS2, RELN, DDX11, CADM1, ZFPM2, SEMA6A, PLXNA2, GPR158, LINGO2, GRIK3, AGBL4, FSTL5, NFIB, ZMAT4, AKAP6, SOX6, XYLT1, PKNOX2, ADGRL2, AUTS2, EPHA5, SETBP1, NKAIN2, MEIS1,
CACNA1B, PSD3, ESR1, GPC6, RIMS2, LTBP1, PRKN, ONECUT2, RBFOX3, GRM7, MDGA2, PTPRM, SLC6A2, TMEM132D, FOXP1, LRRTM4, SATB1, DNER, FMN2, CAMTA1, MYO16, NCAM2, KIAA1217, BACH2, FZD9,
TMTC1, NR3C2, DMD, HCN1, PDE10A, NEBL, RIMBP2, SHANK2, ABTB3, SMOC1, EPHA4, PCDHB16, ANK3, PPFIA2, HOOK1, FLRT2, FRMD4A, NBEA, COL11A1, FRAS1, IGF1R, RAP1GAP2, GLI3, GRID1, IGSF11,
KCNJ6, UNC5C, CREB5, ARHGAP42, XKR4, SLC24A3, UNC5D, GABRB2, LRRC4C, POU3F2, MTUS2, MAPK10, S100G, GRIN2B, SYN3, MEIS2, GABRB3, NPTX2, MLF2, ZBTB20, SEMA5A, PCSK1, CDH2, DGKI, ST8SIA2,
ADCY2, MACROD2, CNKSR2, GAP43, SDK2, GPC5, TCERG1L, VSNL1, PDZD2, CSMD2, KHDRBS2, CACNA1E, CXXC4, CNKSR3, LDLRAD4, CSRNP3, TSHZ2, MAFB, DYNC1I1, ANK1, KCNH8, GALNTL6, KCNH7, PAX5
